PARK7
Homo sapiens, miEAA, NPInter mature

microRNAs (8):
hsa-miR-1246, hsa-miR-1234-3p, hsa-miR-580-3p, hsa-miR-1181, hsa-miR-1245a, hsa-miR-614, hsa-miR-145-3p, hsa-miR-639
